# Slc39a7

Organism: Mus musculus
Source: miEAA, NPInter mature

microRNAs (8):
mmu-miR-7b-5p, mmu-miR-483-3p, mmu-miR-511-5p, mmu-miR-1982-3p, mmu-miR-193b-3p, mmu-miR-1193-3p, mmu-miR-193a-3p, mmu-miR-7a-1-3p
